Phytophthora infestans T30-4: curated Gene Ontology annotations
Source: UniProt-GOA
Evidence codes: EXP inferred from experiment; IC inferred by curator; IDA direct assay; IGI genetic interaction; IPI physical interaction; ISS sequence or structural similarity; NAS non-traceable author statement

cytoplasm (cellular component, GO:0005737)
- TEF3 (Elongation factor 3): located in, IC PMID:29300771; located in, ISS

extracellular region (cellular component, GO:0005576)
- Avr10 (RxLR effector protein Avr10): located in, EXP PMID:30329083
- PexRD43 (RxLR effector protein PexRD43): located in, EXP PMID:30329083
- Avr-vnt1 (RxLR effector protein Avr-vnt11): located in, EXP PMID:30329083
- PITG_13625 (RxLR effector protein PITG_13625): located in, EXP PMID:30329083
- PITG_04049 (RxLR effector protein PITG_04049): located in, EXP PMID:30329083
- CRE4 (RxLR effector protein CRE4): located in, EXP PMID:30329083
- PexRD28 (RxLR effector protein PITG_03192): located in, EXP PMID:24130484
- CRE15 (RxLR effector protein CRE15): located in, EXP PMID:29588335
- Avr1 (RxLR effector protein Avr1): located in, EXP PMID:30329083; located in, EXP PMID:25760731
- PITG_12731 (RxLR effector protein PITG_12731): located in, EXP PMID:30329083
- PITG_02860 (RxLR effector protein PITG_02860): located in, EXP PMID:26966171
- EPIC1 (Cystatin-like cysteine protease inhibitor EPIC1): located in, EXP PMID:20940351; located in, EXP PMID:17085509; located in, EXP PMID:19171904
- CRE18 (RxLR effector protein CRE18): located in, EXP PMID:30329083
- PexRD41 (RxLR effector protein PexRD41): located in, EXP PMID:25936676
- PexRD50 (RxLR effector protein PexRD50): located in, EXP PMID:30329083
- Avrblb1 (RxLR effector protein Avrblb1): located in, EXP PMID:30329083
- PITG_15972 (RxLR effector protein PITG_15972): located in, EXP PMID:30329083
- PITG_07555 (RxLR effector protein PITG_07555): located in, EXP PMID:30329083
- SFI8 (RxLR effector protein SFI8): located in, EXP PMID:24763622
- CRE16 (RxLR effector protein CRE16): located in, EXP PMID:30329083
- PITG_18683 (RxLR effector protein PITG_18683): located in, EXP PMID:30984224
- PITG_18670 (RxLR effector protein PITG_18670): located in, EXP PMID:30329083
- EPIC2B (Cystatin-like cysteine protease inhibitor EPIC2B): located in, EXP PMID:20940351; located in, EXP PMID:17085509; located in, EXP PMID:19171904
- PITG_22798 (RxLR effector protein PITG_22798): located in, EXP PMID:30329083; located in, EXP PMID:28216607
- PexRD1 (RxLR effector protein PexRD1): located in, EXP PMID:30329083
- PITG_00582 (RxLR effector protein PITG_00582): located in, EXP PMID:30329083
- PITG_14783 (RxLR effector protein PITG_14783): located in, EXP PMID:30329083
- Avr4 (RxLR effector protein Avr4): located in, EXP PMID:30329083
- SFI7 (RxLR effector protein SFI7): located in, EXP PMID:24763622
- PITG_16195 (RxLR effector protein PITG_16195): located in, EXP PMID:30329083
- EPI10 (Extracellular protease inhibitor 10): located in, EXP PMID:15980196
- PITG_10232 (RxLR effector protein PITG_10232): located in, EXP PMID:30329083
- PexRD20 (RxLR effector protein PexRD20): located in, EXP PMID:30329083
- PexRD18 (RxLR effector protein PexRD18): located in, EXP PMID:30329083
- PITG_14788 (RxLR effector protein PITG_14788): located in, EXP PMID:30329083
- PexRD44 (RxLR effector protein PexRD44): located in, EXP PMID:30329083
- PITG_13093 (RxLR effector protein PITG_12737): located in, EXP PMID:30329083
- PITG_19617 (RxLR effector protein PITG_19617): located in, EXP PMID:30329083
- PexRD15 (RxLR effector protein PexRD15): located in, EXP PMID:30329083
- PITG_15127 (RxLR effector protein PITG_15127): located in, EXP PMID:30329083
- PITG_15278 (RxLR effector protein PITG_15278): located in, EXP PMID:30329083
- SFI3 (RxLR effector protein SFI3): located in, EXP PMID:24763622
- PexRD25 (RxLR effector protein PexRD25): located in, EXP PMID:30329083
- SFI2 (RxLR effector protein SFI2): located in, EXP PMID:24763622
- PexRD2 (RxLR effector protein PexRD2): located in, EXP PMID:30329083
- PITG_15110 (RxLR effector protein PITG_15110): located in, EXP PMID:30329083
- RxLR24 (RxLR effector protein 24): located in, ISS
- SFI6 (RxLR effector protein SFI6): located in, EXP PMID:24763622
- PITG_16705 (RxLR effector protein PITG_16705): located in, EXP PMID:30329083
- SFI5 (RxLR effector protein SFI5): located in, EXP PMID:24763622
- PITG_12737 (RxLR effector protein PITG_12737): located in, EXP PMID:30329083
- Avr3a (RxLR effector protein Avr3a): located in, EXP PMID:29312401; located in, EXP PMID:17914356; located in, EXP PMID:16965554
- PexRD21 (RxLR effector protein PexRD21): located in, EXP PMID:30329083
- PITG_08174 (RxLR effector protein PITG_08174): located in, EXP PMID:30329083
- PITG_11507 (RxLR effector protein PITG_11507): located in, EXP PMID:30329083
- PITG_09218 (RxLR effector protein PITG_09218): located in, EXP PMID:30329083
- Avrblb2 (RxLR effector protein Avrblb2): located in, EXP PMID:30329083; located in, EXP PMID:30984224; located in, EXP PMID:22143776
- PITG_22926 (Secreted RxLR effector protein PITG_22926): located in, EXP PMID:30154258; located in, EXP PMID:31217198; located in, EXP PMID:30329083
- PITG_18609 (RxLR effector protein PITG_18609): located in, EXP PMID:30329083
- SFI4 (RxLR effector protein SFI4): located in, EXP PMID:24763622
- PITG_15679 (RxLR effector protein PITG_15679): located in, EXP PMID:30329083
- PexRD49 (RxLR effector protein PexRD49): located in, EXP PMID:30329083
- PITG_06094 (RxLR effector protein PITG_06094): located in, EXP PMID:30329083
- CRE5 (RxLR effector protein CRE5): located in, EXP PMID:30329083
- PITG_21681 (Secreted RxLR effector protein PITG_21681): located in, ISS
- PITG_15718 (Secreted RxLR effector protein PITG_15718): located in, EXP PMID:31234322
- PexRD24 (RxLR effector protein PexRD24): located in, EXP PMID:26822079; located in, EXP PMID:28758684
- PexRD54 (RxLR effector protein 54): located in, EXP PMID:26765567
- SFI1 (RxLR effector protein SFI1): located in, EXP PMID:24763622

host apoplast (cellular component, GO:0140593)
- EPI1 (Extracellular protease inhibitor 1): located in, IDA (exists during cellular defense response) PMID:15096512

host cell (cellular component, GO:0043657)
- PITG_18683: located in, EXP PMID:30984224
- PITG_21681: located in, ISS
- PITG_15718: located in, EXP PMID:31234322

host cell cytoplasm (cellular component, GO:0030430)
- Avr10: located in, EXP PMID:30329083
- PexRD43: located in, EXP PMID:30329083
- Avr-vnt1: located in, EXP PMID:30329083
- PITG_04049: located in, EXP PMID:30329083
- CRE4: located in, EXP PMID:30329083
- Avr1: located in, EXP PMID:25760731; located in, EXP PMID:30329083
- PITG_12731: located in, EXP PMID:30329083
- PITG_02860: located in, EXP PMID:26966171
- CRE18: located in, EXP PMID:30329083
- PexRD41: located in, EXP PMID:25936676
- PexRD50: located in, EXP PMID:30329083
- PITG_15972: located in, EXP PMID:30329083
- PITG_07555: located in, EXP PMID:30329083
- SFI8: located in, EXP PMID:24763622
- CRE16: located in, EXP PMID:30329083
- PITG_18670: located in, EXP PMID:30329083
- PITG_14783: located in, EXP PMID:30329083
- Avr4: located in, EXP PMID:30329083
- SFI7: located in, EXP PMID:24763622
- PITG_10232: located in, EXP PMID:30329083
- PexRD20: located in, EXP PMID:30329083
- PITG_14788: located in, EXP PMID:30329083
- PITG_13093: located in, EXP PMID:30329083
- PITG_19617: located in, EXP PMID:30329083
- PITG_15127: located in, EXP PMID:30329083
- PITG_15278: located in, EXP PMID:30329083
- PexRD2: located in, EXP PMID:19794118; located in, EXP PMID:30329083
- SFI6: located in, EXP PMID:24763622
- PITG_16705: located in, EXP PMID:30329083
- PITG_12737: located in, EXP PMID:30329083
- Avr3a: located in, EXP PMID:16965554; located in, EXP PMID:17914356; located in, EXP PMID:29312401
- PITG_08174: located in, EXP PMID:30329083
- PITG_11507: located in, EXP PMID:30329083
- PITG_18609: located in, EXP PMID:30329083
- SFI4: located in, EXP PMID:24763622
- PITG_15679: located in, EXP PMID:30329083
- PITG_06094: located in, EXP PMID:30329083
- CRE5: located in, EXP PMID:30329083
- PexRD54: located in, EXP PMID:26765567

host cell endomembrane system (cellular component, GO:0033645)
- RxLR24: located in, ISS

host cell endoplasmic reticulum membrane (cellular component, GO:0044167)
- PexRD28: located in, EXP PMID:24130484
- PITG_09218: located in, EXP PMID:30329083

host cell mitochondrial membrane (cellular component, GO:0044191)
- PITG_09218: located in, EXP PMID:30329083

host cell nucleus (cellular component, GO:0042025)
- Avr10: located in, EXP PMID:30329083
- PexRD43: located in, EXP PMID:30329083
- Avr-vnt1: located in, EXP PMID:30329083
- PITG_04049: located in, EXP PMID:30329083
- CRE4: located in, EXP PMID:30329083
- Avr1: located in, EXP PMID:30329083; located in, EXP PMID:25760731
- PITG_12731: located in, EXP PMID:30329083
- CRE18: located in, EXP PMID:30329083
- PexRD41: located in, EXP PMID:25936676
- PexRD50: located in, EXP PMID:30329083
- Avrblb1: located in, EXP PMID:30329083
- PITG_15972: located in, EXP PMID:30329083
- PITG_07555: located in, EXP PMID:30329083
- SFI8: located in, EXP PMID:24763622
- CRE16: located in, EXP PMID:30329083
- PITG_18670: located in, EXP PMID:30329083
- PITG_22798: located in, EXP PMID:30329083; located in, EXP PMID:28216607
- PexRD1: located in, EXP PMID:30329083
- PITG_14783: located in, EXP PMID:30329083
- Avr4: located in, EXP PMID:30329083
- PITG_10232: located in, EXP PMID:30329083
- PexRD20: located in, EXP PMID:30329083
- PITG_13093: located in, EXP PMID:30329083
- PITG_19617: located in, EXP PMID:30329083
- PITG_15127: located in, EXP PMID:30329083
- SFI3: located in, EXP PMID:30536576
- PexRD25: located in, EXP PMID:30329083
- SFI2: located in, EXP PMID:24763622
- PexRD2: located in, EXP PMID:30329083
- PITG_12737: located in, EXP PMID:30329083
- PITG_11507: located in, EXP PMID:30329083
- PITG_22926: located in, EXP PMID:30154258; located in, EXP PMID:31217198; located in, EXP PMID:30329083
- PITG_18609: located in, EXP PMID:30329083
- SFI4: located in, EXP PMID:24763622
- PITG_15679: located in, EXP PMID:30329083
- PexRD49: located in, EXP PMID:30329083
- PITG_06094: located in, EXP PMID:30329083
- CRE5: located in, EXP PMID:30329083
- PexRD54: located in, EXP PMID:26765567

host cell peroxisome (cellular component, GO:0120149)
- Avr1: located in, EXP PMID:30329083

host cell plasma membrane (cellular component, GO:0020002)
- PITG_13625: located in, EXP PMID:30329083
- CRE15: located in, EXP PMID:29588335
- Avrblb1: located in, EXP PMID:14999409
- PITG_00582: located in, EXP PMID:30329083
- SFI7: located in, EXP PMID:24763622
- PITG_16195: located in, EXP PMID:30329083
- PexRD18: located in, EXP PMID:30329083
- PexRD44: located in, EXP PMID:30329083
- PexRD15: located in, EXP PMID:30329083
- PITG_15127: located in, EXP PMID:30329083
- RxLR24: located in, ISS
- SFI6: located in, EXP PMID:24763622
- SFI5: located in, EXP PMID:24763622
- PexRD21: located in, EXP PMID:30329083
- Avrblb2: located in, EXP PMID:22143776; located in, EXP PMID:30329083; located in, EXP PMID:30984224
- PexRD49: located in, EXP PMID:30329083

ATP hydrolysis activity (molecular function, GO:0016887)
- TEF3: enables, IDA PMID:29300771

peptidase inhibitor activity (molecular function, GO:0030414)
- EPIC1: enables, ISS PMID:17085509
- EPIC2A (Cystatin-like cysteine protease inhibitor EPIC2A): enables, ISS PMID:17085509
- EPIC2B: enables, IDA PMID:17085509
- EPI10: enables, IDA (has input UniProtKB:O04678) PMID:15980196
- EPIC4 (Cystatin-like cysteine protease inhibitor EPIC4): enables, ISS PMID:17085509
- EPIC3 (Cystatin-like cysteine protease inhibitor EPIC3): enables, ISS PMID:17085509

protein binding (molecular function, GO:0005515)
- Avr1: enables, IPI with UniProtKB:M1C8A4 (occurs in host cell cytosol) PMID:26336092
- PexRD54: enables, IPI with UniProtKB:M1C146 PMID:27458016

protein serine kinase activity (molecular function, GO:0106310)
- PKZ1 (Serine/threonine-protein kinase PKZ1): enables, ISS

serine-type endopeptidase inhibitor activity (molecular function, GO:0004867)
- EPI1: enables, IDA (has input UniProtKB:O04678; part of effector-mediated suppression of host innate immune response; occurs in host apoplast) PMID:15096512

translation elongation factor activity (molecular function, GO:0003746)
- TEF3: enables, IGI with UniProtKB:P16521 PMID:29300771

cytoplasmic translation (biological process, GO:0002181)
- TEF3: involved in, IGI with UniProtKB:P16521 PMID:29300771

effector-mediated activation of plant hypersensitive response by symbiont (biological process, GO:0080185)
- Avr3a: involved in, IDA PMID:16965554
- PITG_12551 (Elicitin): involved in, IDA PMID:16965554

effector-mediated suppression of host innate immune response (biological process, GO:0140403)
- Avr1: involved in, EXP PMID:26336092
- EPI1: involved in, IDA PMID:15096512

symbiont-mediated perturbation of host small GTPase-mediated signal transduction (biological process, GO:0044082)
- PITG_02860: involved in, EXP PMID:30049706

symbiont-mediated perturbation of host transcription (biological process, GO:0052026)
- PexRD28: involved in, EXP PMID:24130484

symbiont-mediated perturbation of host vesicle-mediated transport (biological process, GO:1990215)
- Avr1: involved in, EXP PMID:26336092

symbiont-mediated suppression of host MAPK cascade (biological process, GO:0141070)
- CRE15: involved in, EXP PMID:29588335

symbiont-mediated suppression of host apoptosis (biological process, GO:0033668)
- CRE15: involved in, EXP PMID:29588335

symbiont-mediated suppression of host innate immune response (biological process, GO:0052170)
- EPIC2B: involved in, NAS PMID:17085509
